Disease: nanophthalmos
Species: Drosophila melanogaster
Database: Alliance of Genome Resources disease annotations
Description: A microphthalmia that is characterized by a small eye with a short axial length, severe hyperopia, an elevated lens/eye ratio, and a high incidence of angle-closure glaucoma.
Identifier: DOID:0080634
Synonyms: nanophthalmia
Parent terms: is a microphthalmia
Evidence codes: IEA electronic annotation

Associated genes (2):
- CG3328 (uncharacterized protein): implicated via orthology, IEA based on MYRF (Hsa)
- CG33459 (uncharacterized protein): implicated via orthology, IEA based on Prss56 (Mmu)
